Organism: Caenorhabditis elegans
Source: WormEnrichr library Anatomic Associations WormBase 2018
Set type: genes associated with an anatomical structure

Genes (26):
- wrt-3 (Warthog protein 3)
- lys-8 (LYSozyme)
- inx-7 (Innexin;Innexin-7)
- nas-12 (Zinc metalloproteinase nas-12)
- phat-6 (PHAryngeal gland Toxin-related)
- chs-2 (Chitin synthase chs-2;chitin synthase)
- Y76B12C.3 (Selenoprotein F;Selenoprotein F/M domain-containing protein)
- phat-3 (ShKT domain-containing protein)
- inx-11 (Innexin;Innexin-11)
- Y8A9A.2 (Flo11 domain-containing protein)
- B0280.7 (uncharacterized protein)
- scl-3 (SCP domain-containing protein)
- srlf-30 (SXP/RAL-2 family protein Ani s 5-like cation-binding domain-containing protein)
- phat-1 (ShKT domain-containing protein)
- nlr-1 (Neurexin like receptor 1)
- Y110A2AL.2 (CC domain-containing protein)
- kpc-1 (Furin-like protease kpc-1)
- unc-7 (Innexin;Innexin unc-7)
- phat-4 (ShKT domain-containing protein)
- inx-9 (Innexin)
- F15D4.5 (CCHC-type domain-containing protein)
- gly-15 (Beta-1,3-galactosyl-O-glycosyl-glycoprotein beta-1,6-N-acetylglucosaminyltransferase 3)
- inx-3 (Innexin-3)
- hlh-2 (Helix-loop-helix protein hlh-2)
- phat-2 (ShKT domain-containing protein)
- T05B4.13 (ShKT domain-containing protein)

Gene set: g2(WBbt:0003710)
